Organism: Homo sapiens
Source: Harmonizome dataset HPO Gene-Disease Associations
Set type: phenotype
Association: gene-phenotype associations by mapping disease genes to disease phenotypes
Measurement: association by data aggregation

Genes (110):
KIF1A, EDARADD, HRAS, COL7A1, LBR, EFNB1, WDR35, BCR, EVC, IFT43, LIMK1, GJB6, ZMPSTE24, FGFR1, TBL2, RETREG1, RIPK4, USB1, EDAR, GDF5, WNT10A, COL11A1, SOX11, RAB3GAP1, AIP,
TP63, TBX3, ELN, LMX1B, NHP2, MMP1, FIG4, PLCD1, RFC2, RTEL1, LAMC2, RAB7A, EOGT, ARID1A, SMARCA4, KRT6A, WNK1, TERT, MAPK1, CTC1, KRT17, LMNA, UMPS, VEGFC, SCN9A,
EVC2, TCTN3, SLC39A4, NOTCH1, ARID1B, KRT16, COL17A1, SMARCB1, NSD1, TINF2, MSX1, TRAF3IP2, SHOC2, LAMB3, GTF2I, IFT122, IRF6, WDR19, KRT6B, IKBKG, GJB2, KRT14, NOG, ARHGAP31, SMARCE1,
WRAP53, NSUN2, CLIP2, SHANK3, CLEC7A, IL17RA, GTF2IRD1, HOXA13, GLI3, FERMT1, LRP4, RAB3GAP2, BAZ1B, DOCK6, NOP10, CPT2, PORCN, SHOX, LIG4, SLC35D1, STAT1, CRKL, IL17F, DKC1, CTSC,
NECTIN1, LAMA3, EZH2, ITGB4, TERC, CARD9, TBX4, KIF11, RBPJ, WNT7A

Set: abnormality of the toenails
An anomaly of the toenail. (Human Phenotype Ontology, HP_0008388)
Link: http://compbio.charite.de/hpoweb/showterm?id=HP:0008388
